# acute myocarditis

Organism: Homo sapiens
Source: Rat Genome Database disease ontology annotations
Evidence codes: IEP expression pattern; ISO sequence orthology

Genes annotated directly (3):
- CD274 (CD274 molecule): ISO PMID:17434153
- CD40 (CD40 molecule): IEP PMID:9495297
- PDCD1 (programmed cell death 1): severity, ISO PMID:17434153 | treatment, ISO PMID:17434153

Further genes annotated to more specific terms (1):
PRKAA2

Identifier: DOID:3951
Parent terms: is a myocarditis
Child terms with annotated genes: septic myocarditis (1)
